Gene list: pyrimidine nucleobase metabolic process (GO:0006206)
Species: Caenorhabditis elegans
Database: WormEnrichr library Coexpression Predicted GO Biological Process 2018
Set type: genes predicted for the term from their co-expression with genes already linked to it

Genes (199):
acox-1.4, daf-22, R09F10.1, kcc-1, abce-1, AC3.5, sqt-2, mlc-1, acl-7, strt-10, sdha-1, mrp-3, pept-1, act-1, dpyd-1, ctsa-1.1, pbo-4, cpna-1, bli-3, vha-4, pgp-10, act-5, mlc-2, tmem-135, eef-1A.2,
endu-2, pat-12, zipt-2.2, sulp-7, slc-36.2, F56F10.1, Y32F6A.4, gon-1, rack-1, bcat-1, catp-7, B0303.11, nspg-6, pgp-3, mbl-1, sma-5, inx-16, cnnm-2, ctsa-2, ctsa-3.1, cept-1, lfe-2, fshr-1, abt-4, asb-2,
asp-5, hyl-2, elo-2, Y70G10A.3, eat-6, aldo-1, unc-54, bar-1, pde-6, C01B10.3, adt-2, amt-4, ltah-1.2, asg-2, gpd-2, R102.4, trak-1, spl-1, mans-2, fbl-1, asp-1, kcc-2, K12H4.7, dpy-5, zipt-13,
bckd-1B, mxl-3, mup-2, Y16B4A.2, unc-27, R07E3.1, gsnl-1, ldp-1, Y47G6A.19, ZC434.9, bas-1, C14H10.3, kmo-1, aagr-2, nkb-3, rps-5, eelo-2, acox-1.6, nep-2, ZC190.4, C31H5.6, mca-2, haf-4, prdh-1, mrp-1,
gtl-1, ncr-1, pmt-1, cpr-5, saeg-1, itr-1, Y32F6B.1, smp-2, gas-1, tnt-2, snf-3, Y47G6A.5, F09E5.3, got-1.2, nhr-80, pcp-1, gly-5, osm-7, nhx-8, nekl-3, tpi-1, unc-82, nhr-85, ahcy-1, rhr-1,
hxk-2, gob-1, gta-1, myo-1, Y7A5A.1, hlh-11, haao-1, nhx-2, kat-1, ram-2, elo-3, mec-5, hpd-1, ace-2, C18B2.5, vha-6, ech-5, vha-5, cpz-2, asp-3, dhs-28, sma-10, pgp-12, tdo-2, pcp-3,
vab-19, vha-12, K02F3.2, mpk-2, dpy-4, erm-1, pmt-2, rol-6, alp-1, srdh-1, ceh-18, camt-1, him-4, F35C8.5, catp-5, asp-2, T16G12.1, pah-1, dhcr-24, pept-3, gba-1, haf-9, vha-20, sptl-1, C26B9.5,
Y38F2AR.12, pcp-2, C04E12.4, mlt-7, apy-1, aqp-7, twk-8, pcp-4, twk-34, fozi-1, dpy-13, csq-1, tax-6, zipt-2.1, aat-6, klf-1, aagr-1, gpd-3, vha-16, lev-11, pxl-1, oatr-1, nhl-1, gcp-2.1
